Organism: Homo sapiens
Source: Enrichr library DSigDB
Set type: genes related to a drug: targets, kinase assay hits, perturbation signatures and literature links
Resource: http://tanlab.ucdenver.edu/DSigDB/DSigDBv1.0/

Genes (14):
AHR, IL1B, EPHX1, CYP2C9, CYP3A4, CYP1A1, CYP1B1, CYP11B1, KAT2A, CYP1A2, TDP1, CYP11B2, HSD17B10, ARNT

Set: 3',4'-Dimethoxyflavone CTD 00004571
